# mRNA processing

Organism: Homo sapiens
Source: Gene Ontology annotations
Aspect: biological process
Further genes annotated only to more specific terms: 339
Evidence codes: IBA biological aspect of ancestor; IDA direct assay; IEA electronic annotation; IMP mutant phenotype; ISS sequence or structural similarity; NAS non-traceable author statement; TAS traceable author statement

Any process involved in the conversion of a primary mRNA transcript into one or more mature mRNA(s) prior to translation into polypeptide.

Genes annotated directly (63):
- TCERG1 (transcription elongation regulator 1): involved in, IDA PMID:20215116
- AKAP8L (A-kinase anchoring protein 8 like): involved in, IDA PMID:17594903
- CPSF6 (cleavage and polyadenylation specific factor 6): involved in, IDA PMID:14690600
- METTL16 (methyltransferase 16, RNA N6-adenosine): involved in, IDA PMID:30197297; IDA PMID:30197299; IDA PMID:33428944; IEA
- WTAP (WT1 associated protein): involved in, IMP PMID:24316715; IMP PMID:24407421; IMP PMID:24981863; IBA
- PCIF1 (phosphorylated CTD interacting factor 1): involved in, IDA PMID:30467178; IDA PMID:30487554; IDA PMID:31279658; IDA PMID:31279659; 1 more
- VIRMA (vir like m6A methyltransferase associated): involved in, IMP PMID:24981863; IDA PMID:29507755
- SF3B2 (splicing factor 3b subunit 2): involved in, TAS PMID:8566756
- ELAVL4 (ELAV like RNA binding protein 4): involved in, TAS PMID:10348344
- SF3A2 (splicing factor 3a subunit 2): involved in, IMP PMID:15647371
- DDX42 (DEAD-box helicase 42): involved in, IBA
- MYG1 (MYG1 exonuclease): involved in, IMP PMID:31081026
- SCAF11 (SR-related CTD associated factor 11): involved in, TAS PMID:9447963
- SON (SON DNA and RNA binding protein): involved in, IDA PMID:21504830
- KHDRBS1 (KH RNA binding domain containing, signal transduction associated 1): involved in, TAS PMID:1374686
- PRPF8 (pre-mRNA processing factor 8): involved in, TAS PMID:9774689
- SRRM4 (serine/arginine repetitive matrix 4): involved in, ISS; IBA; IEA
- TRMT10C (tRNA methyltransferase 10C, mitochondrial RNase P subunit): involved in, IDA PMID:29072297
- LSM5 (LSM5 homolog, U6 small nuclear RNA and mRNA degradation associated): involved in, TAS PMID:10369684
- HNRNPR (heterogeneous nuclear ribonucleoprotein R): involved in, NAS PMID:9421497
- U2AF2 (U2 small nuclear RNA auxiliary factor 2): involved in, TAS PMID:1538748; IEA
- NONO (non-POU domain containing octamer binding): involved in, TAS PMID:9360842
- METTL14 (methyltransferase 14, N6-adenosine-methyltransferase non-catalytic subunit): involved in, IMP PMID:24316715; IDA PMID:27281194; IDA PMID:27373337; IDA PMID:27627798; 1 more
- NUDT21 (nudix hydrolase 21): involved in, IDA PMID:8626397; IBA
- SRSF4 (serine and arginine rich splicing factor 4): involved in, TAS PMID:8321209; IEA
- PRPF18 (pre-mRNA processing factor 18): involved in, TAS PMID:9000057
- DHX15 (DEAH-box helicase 15): involved in, TAS PMID:7935475
- TRMT61B (tRNA methyltransferase 61B): involved in, IDA PMID:29107537
- CHD8 (chromodomain helicase DNA binding protein 8): involved in, IMP PMID:36537238
- PTBP1 (polypyrimidine tract binding protein 1): involved in, TAS PMID:1906036; IEA
- CMTR1 (cap methyltransferase 1): involved in, IDA PMID:20713356
- SRSF11 (serine and arginine rich splicing factor 11): involved in, TAS PMID:1896467
- PRMT9 (protein arginine methyltransferase 9): involved in, IMP PMID:25737013
- PRPF3 (pre-mRNA processing factor 3): involved in, TAS PMID:9328476
- TRMT61A (tRNA methyltransferase 61A): involved in, IDA PMID:29072297; IDA PMID:29107537
- SF3A3 (splicing factor 3a subunit 3): involved in, IMP PMID:15647371
- METTL3 (methyltransferase 3, N6-adenosine-methyltransferase complex catalytic subunit): involved in, IMP PMID:22575960; IMP PMID:24284625; IDA PMID:24316715; IMP PMID:25719671; 5 more
- H2AB2 (H2A.B variant histone 2): involved in, IMP PMID:22795134; IEA
- CELF1 (CUGBP Elav-like family member 1): involved in, TAS PMID:8948631
- LSM3 (LSM3 homolog, U6 small nuclear RNA and mRNA degradation associated): involved in, TAS PMID:10369684
- SRSF7 (serine and arginine rich splicing factor 7): involved in, TAS PMID:8013463
- SF3A1 (splicing factor 3a subunit 1): involved in, IMP PMID:15647371
- NSUN2 (NOP2/Sun RNA methyltransferase 2): involved in, IDA PMID:22395603; IDA PMID:28418038; IDA PMID:31358969; IEA
- KIN (Kin17 DNA and RNA binding protein): involved in, TAS PMID:17045609
- PPARGC1A (PPARG coactivator 1 alpha): involved in, TAS PMID:12588810
- U2AF1 (U2 small nuclear RNA auxiliary factor 1): involved in, TAS PMID:1388271
- PRKACA (protein kinase cAMP-activated catalytic subunit alpha): involved in, IDA PMID:17594903
- SRSF2 (serine and arginine rich splicing factor 2): involved in, TAS PMID:8530103
- LSM1 (LSM1 homolog, mRNA degradation associated): involved in, TAS PMID:10369684
- SRSF9 (serine and arginine rich splicing factor 9): involved in, TAS PMID:7556075
- SRSF5 (serine and arginine rich splicing factor 5): involved in, TAS PMID:7556075; IEA
- SF3B4 (splicing factor 3b subunit 4): involved in, TAS PMID:7958871
- H2AB1 (H2A.B variant histone 1): involved in, IMP PMID:22795134; IEA
- HNRNPA0 (heterogeneous nuclear ribonucleoprotein A0): involved in, TAS PMID:7585247
- TRMT6 (tRNA methyltransferase 6 non-catalytic subunit): involved in, IDA PMID:29072297; IDA PMID:29107537
- KHSRP (KH-type splicing regulatory protein): involved in, TAS PMID:9136930
- SFPQ (splicing factor proline and glutamine rich): involved in, TAS PMID:8449401
- CBLL1 (Cbl proto-oncogene like 1): involved in, IMP PMID:29507755
- GEMIN2 (gem nuclear organelle associated protein 2): involved in, TAS PMID:9323130
- SRSF1 (serine and arginine rich splicing factor 1): involved in, TAS PMID:1830244
- HNRNPA2B1 (heterogeneous nuclear ribonucleoprotein A2/B1): involved in, IDA PMID:2557628
- ZC3H13 (zinc finger CCCH-type containing 13): involved in, IMP PMID:29507755; IBA
- USP39 (ubiquitin specific peptidase 39): involved in, TAS PMID:10022888; IEA

Genes annotated directly: involved in, IEA (32):
- ADARB1 (adenosine deaminase RNA specific B1)
- ALKBH5 (alkB homolog 5, RNA demethylase)
- BCAS2 (BCAS2 pre-mRNA processing factor)
- CASC3 (CASC3 exon junction complex subunit)
- DBR1 (debranching RNA lariats 1)
- ERN1 (endoplasmic reticulum to nucleus signaling 1)
- ERN2 (endoplasmic reticulum to nucleus signaling 2)
- GPATCH1 (G-patch domain containing 1)
- HNRNPL (heterogeneous nuclear ribonucleoprotein L)
- HNRNPLL (heterogeneous nuclear ribonucleoprotein L like)
- LSM2 (LSM2 homolog, U6 small nuclear RNA and mRNA degradation associated)
- PTBP2 (polypyrimidine tract binding protein 2)
- PTBP3 (polypyrimidine tract binding protein 3)
- QKI (QKI, KH domain containing RNA binding)
- RBBP6 (RB binding protein 6, ubiquitin ligase)
- RBM23 (RNA binding motif protein 23)
- RBM39 (RNA binding motif protein 39)
- RNASEL (ribonuclease L)
- SCAF1 (SR-related CTD associated factor 1)
- SMN1 (survival of motor neuron 1, telomeric)
- SMNDC1 (survival motor neuron domain containing 1)
- SRSF6 (serine and arginine rich splicing factor 6)
- SSU72 (SSU72 homolog, RNA polymerase II CTD phosphatase)
- SSU72L1 (SSU72 like 1)
- SSU72L2 (SSU72 like 2)
- SSU72L3 (SSU72 like 3)
- SSU72L4 (SSU72 like 4)
- SSU72L5 (SSU72 like 5)
- SSU72L6 (SSU72 like 6)
- THOC2 (THO complex subunit 2)
- THOC7 (THO complex subunit 7)
- YTHDC1 (YTH N6-methyladenosine RNA binding protein C1)

Identifier: GO:0006397
Parent terms: is a RNA processing; is a mRNA metabolic process
Child terms with annotated genes: mRNA splicing, via spliceosome (331); 7-methylguanosine mRNA capping (7); mRNA 3'-end processing (50); mRNA splicing, via endonucleolytic cleavage and ligation (3); mitochondrial mRNA processing (3)
